RNA endonuclease activity
Homo sapiens, Harmonizome dataset GO Molecular Function Annotations 2025

Link: http://amigo.geneontology.org/amigo/term/GO:0004521
Set type: molecular function
Association: gene-molecular function associations from curated gene annotations
Measurement: association by literature curation

Genes (42):
AGO1, AGO2, AGO3, AGO4, ANG, ANKZF1, CPSF3, DICER1, ELAC2, ENDOG, ENDOU, ENDOV, ERN1, ERN2, EXOG, INTS11, KHNYN, LACTB2, MBLAC1, NOB1, NYNRIN, PIWIL1, PIWIL2, PIWIL3, PIWIL4,
PLD6, RCL1, RIDA, RNASEK, RNASEL, RNASET2, RPP40, SLFN13, SLFN14, SMG6, SND1, TSNAX, YBEY, ZC3H12A, ZC3H12B, ZC3H12C, ZC3H12D
